UGT3A1 (Homo sapiens): relations recorded in curated interaction databases

UGT3A1 interacts with APLP2 (BioGRID) [PMID 33961781]; CD320 (BioGRID) [PMID 33961781]; CDCA5 (BioGRID) [PMID 26186194]; RPS4Y1 (BioGRID) [PMID 33961781].